Disease: Mucoepidermoid carcinoma of salivary gland
Species: Homo sapiens
Database: DisGeNET, all sources
UMLS: C1335903
Class: Neoplastic Process

Score below 0.1, mostly text-mined (10):
- MAML2 (mastermind like transcriptional coactivator 2)
- MUC1 (mucin 1, cell surface associated)
- MUC4 (mucin 4, cell surface associated)
- MUC6 (mucin 6, oligomeric mucus/gel-forming (gene/pseudogene))
- POU5F1 (POU class 5 homeobox 1)
- CXCL12 (C-X-C motif chemokine ligand 12)
- CLIC3 (CLIC family member 3)
- CRTC1 (CREB regulated transcription coactivator 1)
- POU5F1P3 (POU class 5 homeobox 1 pseudogene 3)
- POU5F1P4 (POU class 5 homeobox 1 pseudogene 4)
